Organism: Homo sapiens
Source: Enrichr library GeDiPNet 2023
Set type: genes associated with a disease
Resource: http://gedipnet.bicnirrh.res.in/

Genes (10):
- CLCN1 (chloride voltage-gated channel 1)
- PMP22 (peripheral myelin protein 22)
- POMC (proopiomelanocortin)
- RAPGEF2 (Rap guanine nucleotide exchange factor 2)
- SAMD12 (sterile alpha motif domain containing 12)
- SCN1A (sodium voltage-gated channel alpha subunit 1)
- SCN4A (sodium voltage-gated channel alpha subunit 4)
- SCN9A (sodium voltage-gated channel alpha subunit 9)
- STXBP1 (syntaxin binding protein 1)
- TNRC6A (trinucleotide repeat containing adaptor 6A)

Gene list: Myotonia Levior
